# chloride transmembrane transport

Organism: Gallus gallus
Source: Gene Ontology annotations
Aspect: biological process
Evidence codes: IBA biological aspect of ancestor; IEA electronic annotation; ISS sequence or structural similarity

The process in which chloride is transported across a membrane.

Genes annotated directly (1):
- GABRG2 (gamma-aminobutyric acid type A receptor gamma2 subunit): involved in, ISS; IBA; IEA

Genes annotated directly: involved in, IBA; IEA (12):
GLRA3, GABRB3, GLRA1, GLRB, ANO6, GABRD, ANO10, SLC26A5, SLC26A9, CFTR, ANO1, GABRA4

Genes annotated directly: involved in, IEA (46):
- ANO4 (anoctamin 4)
- ANO8 (anoctamin 8)
- ANO9 (anoctamin 9)
- BSND (Bartter syndrome, infantile, with sensorineural deafness (Barttin))
- CLCA2 (chloride channel accessory 2)
- CLCC1 (chloride channel CLIC like 1)
- CLCN1 (chloride voltage-gated channel 1)
- CLCN2 (chloride voltage-gated channel 2)
- CLCN3 (chloride voltage-gated channel 3)
- CLCN5 (chloride voltage-gated channel 5)
- CLCN6 (chloride voltage-gated channel 6)
- CLCNKB (chloride voltage-gated channel Kb)
- CLIC2 (chloride intracellular channel 2)
- CLIC3 (chloride intracellular channel 3)
- CLIC5 (chloride intracellular channel 5)
- CLIC6 (chloride intracellular channel 6)
- GABRB2 (gamma-aminobutyric acid type A receptor beta2 subunit)
- GLRA2 (glycine receptor alpha 2)
- KCNK7 (potassium two pore domain channel subfamily K member 7)
- LOC421108 (chloride channel protein D-like)
- LRRC8A (leucine rich repeat containing 8 VRAC subunit A)
- MFSD8 (major facilitator superfamily domain containing 8)
- OCA2 (OCA2 melanosomal transmembrane protein)
- PACC1 (proton activated chloride channel 1)
- SLC12A1 (solute carrier family 12 member 1)
- SLC12A2 (solute carrier family 12 member 2)
- SLC12A3 (solute carrier family 12 member 3)
- SLC12A4 (solute carrier family 12 member 4)
- SLC12A5 (solute carrier family 12 (potassium/chloride transporter), member 5)
- SLC12A7 (solute carrier family 12 member 7)
- SLC12A8 (solute carrier family 12 member 8)
- SLC12A9 (solute carrier family 12 member 9)
- SLC1A1 (solute carrier family 1 member 1)
- SLC1A3 (solute carrier family 1 member 3)
- SLC1A4 (solute carrier family 1 member 4)
- SLC25A14 (solute carrier family 25 member 14)
- SLC26A7 (solute carrier family 26 member 7)
- SLC4A1 (solute carrier family 4 member 1)
- SLC4A2 (solute carrier family 4 member 2)
- SLC4A3 (solute carrier family 4 member 3)
- SLC4A8 (solute carrier family 4 member 8)
- SLC4A9 (solute carrier family 4 member 9)
- SLC6A1 (solute carrier family 6 member 1)
- SLC6A2 (solute carrier family 6 member 2)
- TTYH1 (tweety family member 1)
- TTYH3 (tweety family member 3)

Genes annotated directly: involved in, IBA (26):
- A0A8V0ZXX8
- BEST1 (bestrophin 1)
- BEST3 (bestrophin 3)
- BEST4 (bestrophin 4)
- CLCN4 (chloride voltage-gated channel 4)
- CLCN7 (chloride voltage-gated channel 7)
- GABRA1 (gamma-aminobutyric acid type A receptor alpha1 subunit)
- GABRA3 (gamma-aminobutyric acid type A receptor alpha3 subunit)
- GABRA5 (gamma-aminobutyric acid type A receptor alpha5 subunit)
- GABRA6 (gamma-aminobutyric acid type A receptor alpha6 subunit)
- GABRE (gamma-aminobutyric acid type A receptor gamma3 subunit)
- GABRG1 (gamma-aminobutyric acid type A receptor gamma1 subunit)
- GABRP (gamma-aminobutyric acid type A receptor pi subunit)
- GABRQ (gamma-aminobutyric acid (GABA) A receptor, theta)
- GABRR1 (gamma-aminobutyric acid type A receptor rho1 subunit)
- GABRR2 (gamma-aminobutyric acid type A receptor rho2 subunit)
- GABRR3 (gamma-aminobutyric acid type A receptor rho3 subunit)
- LOC100859549 (sulfate transporter-like)
- LOC428967 (gamma-aminobutyric acid receptor subunit pi-like)
- SLC26A1 (solute carrier family 26 member 1)
- SLC26A11 (solute carrier family 26 member 11)
- SLC26A2 (solute carrier family 26 member 2)
- SLC26A3 (solute carrier family 26 member 3)
- SLC26A4 (solute carrier family 26 member 4)
- SLC26A6 (solute carrier family 26 member 6)
- SLC26A8 (solute carrier family 26 member 8)

Identifier: GO:1902476
Parent terms: is a chloride transport; is a monoatomic anion transmembrane transport
